Organism: Danio rerio
Source: FishEnrichr library GO Biological Process 2018
Set type: genes annotated to a Gene Ontology biological process

Genes (15):
ifngr1, cxcl8a, ythdf2, runx1, arrb1, tet3, adora2b, gsc, mecom, ifng1, nedd4a, mettl3, f2r, gpr183a, tet2

Set: delamination (GO:0060232)
